RER1 (Homo sapiens): relations recorded in curated interaction databases

RER1 interacts with ACADM (BioGRID) [PMID 35271311]; ACKR2 (BioGRID) [PMID 33961781]; ALDH1B1 (BioGRID) [PMID 35271311]; ALDH3A2 (BioGRID) [PMID 35271311]; APOB (BioGRID) [PMID 33961781]; APP (IntAct/BioGRID) [PMID 25959826]; AQP3 (BioGRID) [PMID 33961781]; ATG16L1 (BioGRID) [PMID 30196744, 37689310]; ATP13A3 (BioGRID) [PMID 33961781]; ATP1A3 (BioGRID) [PMID 33961781]; ATP2A1 (BioGRID) [PMID 34079125]; ATP5F1A (BioGRID) [PMID 26344197]; ATP5ME (BioGRID) [PMID 26344197]; ATP5MG (BioGRID) [PMID 26344197]; ATP5PD (BioGRID) [PMID 26344197]; ATP5PO (BioGRID) [PMID 26344197, 35271311]; B3GAT1 (BioGRID) [PMID 34079125]; BCAP31 (BioGRID) [PMID 26344197]; C5AR1 (BioGRID) [PMID 33961781]; CANX (BioGRID) [PMID 35271311]; CAV2 (BioGRID) [PMID 33961781]; CCDC47 (BioGRID) [PMID 35271311]; CCNF (BioGRID) [PMID 36114006]; CCR1 (BioGRID) [PMID 33961781]; CCR6 (BioGRID) [PMID 33961781].
RER1 interacts with CD274 (BioGRID) [PMID 32941674]; CDC25C (BioGRID) [PMID 35271311]; CHRNA9 (BioGRID) [PMID 26186194]; CNR2 (IntAct/BioGRID) [PMID 31616248]; COPB2 (BioGRID) [PMID 35271311]; COX5A (BioGRID) [PMID 35271311]; CRELD1 (BioGRID) [PMID 35271311]; CYB5A (BioGRID) [PMID 35271311]; DNAJB12 (BioGRID) [PMID 35271311]; DPEP1 (IntAct/BioGRID) [PMID 28514442, 33961781]; EGFR (BioGRID) [PMID 24797263]; EMC1 (BioGRID) [PMID 27342126]; ENDOD1 (BioGRID) [PMID 33961781]; ERGIC1 (BioGRID) [PMID 34079125]; ERGIC3 (BioGRID) [PMID 26186194]; ERP44 (BioGRID) [PMID 35271311]; ESR2 (BioGRID) [PMID 29509190]; ETFB (BioGRID) [PMID 35271311]; FAM241A (BioGRID) [PMID 35271311]; FFAR1 (BioGRID) [PMID 33961781]; FPR2 (BioGRID) [PMID 33961781]; GFM1 (BioGRID) [PMID 35271311]; GJD3 (BioGRID) [PMID 34079125]; GORASP2 (BioGRID) [PMID 35271311]; GOSR1 (BioGRID) [PMID 35271311].
RER1 interacts with GPR182 (BioGRID) [PMID 33961781]; GPR84 (BioGRID) [PMID 33961781]; HAP1 (IntAct/BioGRID/HPRD) [PMID 16169070]; HBA1 (BioGRID) [PMID 33961781]; HBA2 (BioGRID) [PMID 33961781]; HBB (BioGRID) [PMID 33961781]; HERC2 (BioGRID) [PMID 25476789]; HLA-DPA1 (BioGRID) [PMID 26186194]; HRAS (IntAct) [PMID 30194290]; HSCB (IntAct/BioGRID) [PMID 28380382]; HSP90B1 (BioGRID) [PMID 35271311]; HTR1B (BioGRID) [PMID 33961781]; IARS2 (BioGRID) [PMID 35271311]; IER3IP1 (BioGRID) [PMID 35271311]; IFITM3 (BioGRID) [PMID 33961781]; IMMT (IntAct/BioGRID/HPRD) [PMID 16169070]; KCNK1 (BioGRID) [PMID 33961781]; KRAS (IntAct/BioGRID) [PMID 30194290]; LAMP1 (BioGRID) [PMID 34079125]; LAMP3 (BioGRID) [PMID 34079125]; LETM1 (BioGRID) [PMID 35271311]; LMAN2 (BioGRID) [PMID 35271311]; LMAN2L (BioGRID) [PMID 35271311]; LMBR1L (BioGRID) [PMID 31073040]; MFSD4A (BioGRID) [PMID 33961781].
RER1 interacts with MRPS30 (BioGRID) [PMID 35271311]; MTHFD2 (BioGRID) [PMID 35271311]; NDUFA3 (BioGRID) [PMID 35271311]; NEDD4 (BioGRID) [PMID 28877262]; NIPAL1 (BioGRID) [PMID 33961781]; NPC1 (BioGRID) [PMID 33144569]; NRAS (IntAct/BioGRID) [PMID 30194290]; NUP155 (BioGRID) [PMID 34079125]; OAT (BioGRID) [PMID 35271311]; OSBPL8 (BioGRID) [PMID 35271311]; P2RY2 (BioGRID) [PMID 33961781]; P2RY8 (BioGRID) [PMID 33961781]; PGRMC1 (BioGRID) [PMID 35271311]; PGRMC2 (BioGRID) [PMID 35271311]; PLEKHA4 (BioGRID) [PMID 31091453]; PMP22 (BioGRID) [PMID 25385046]; POMK (BioGRID) [PMID 26186194]; PON2 (BioGRID) [PMID 35271311]; PPIF (BioGRID) [PMID 35271311]; PRKN (BioGRID) [PMID 35256949]; PTBP3 (IntAct) [PMID 22575643]; RAB1A (BioGRID) [PMID 26344197]; RAB2A (BioGRID) [PMID 35271311]; RAB5C (BioGRID) [PMID 34079125]; RABAC1 (BioGRID) [PMID 35271311].
RER1 interacts with REEP5 (BioGRID) [PMID 34079125]; RHOA (BioGRID) [PMID 31871319]; RHOG (BioGRID) [PMID 31871319]; RNF2 (BioGRID) [PMID 24457600]; RNF4 (BioGRID) [PMID 29180619]; S1PR1 (BioGRID) [PMID 33961781]; SCAND1 (IntAct/BioGRID) [PMID 32296183]; SCFD1 (BioGRID) [PMID 35271311]; SEC22B (BioGRID) [PMID 35271311]; SEC62 (BioGRID) [PMID 33961781]; SERINC2 (BioGRID) [PMID 33961781]; SH3GL3 (IntAct/BioGRID/HPRD) [PMID 16169070]; SIGMAR1 (BioGRID) [PMID 33961781]; SLC11A2 (BioGRID) [PMID 33961781]; SLC2A12 (IntAct/BioGRID) [PMID 28514442, 33961781]; SLC30A2 (BioGRID) [PMID 33961781]; SLC35F2 (BioGRID) [PMID 33961781]; SLC39A4 (BioGRID) [PMID 26186194]; SMAD9 (HPRD) [PMID 15231748]; SPPL2B (BioGRID) [PMID 33961781]; SRPRB (BioGRID) [PMID 35271311]; STRA6 (BioGRID) [PMID 33961781]; STX12 (BioGRID) [PMID 26344197]; SYCE3 (IntAct/BioGRID) [PMID 28514442, 33961781]; SYNGR1 (BioGRID) [PMID 33961781].
RER1 interacts with SYT16 (IntAct/BioGRID) [PMID 32296183]; SYVN1 (BioGRID) [PMID 23129766, 31056421]; TCTN2 (IntAct/BioGRID) [PMID 26638075]; TCTN3 (IntAct/BioGRID) [PMID 26638075]; TGOLN2 (BioGRID) [PMID 35696571]; TMED7 (BioGRID) [PMID 35271311]; TMED9 (BioGRID) [PMID 35271311]; TMEM17 (IntAct/BioGRID) [PMID 26638075]; TMEM184A (BioGRID) [PMID 33961781]; TMEM185A (BioGRID) [PMID 33961781]; TMEM216 (IntAct/BioGRID) [PMID 26638075]; TMEM33 (BioGRID) [PMID 35271311]; TMEM72 (BioGRID) [PMID 33961781]; TMX3 (BioGRID) [PMID 35271311]; TOR1A (BioGRID) [PMID 35271311]; TRAP1 (BioGRID) [PMID 35271311]; TRIM25 (BioGRID) [PMID 29117863]; TRIM67 (BioGRID) [PMID 36215168]; TSPAN5 (BioGRID) [PMID 26186194]; TSPAN8 (BioGRID) [PMID 33961781]; TST (BioGRID) [PMID 35271311]; UBL4A (BioGRID) [PMID 23246001]; UNK (BioGRID) [PMID 25737280]; UPK1A (IntAct/BioGRID) [PMID 28514442]; VDAC2 (BioGRID) [PMID 26344197].
RER1 interacts with VDAC3 (BioGRID) [PMID 35271311]; VIPR1 (BioGRID) [PMID 33961781]; WDR5 (BioGRID) [PMID 33022573]; WIPF1 (IntAct/BioGRID) [PMID 32296183]; YIF1B (BioGRID) [PMID 35271311]; YIPF5 (BioGRID) [PMID 35271311].